Organism: Mus musculus
Source: MSigDB 2026.2.Mm, GO biological process

Members (7):
- Pten (phosphatase and tensin homolog)
- Nudt3 (nudix hydrolase 3)
- Ntsr1 (neurotensin receptor 1)
- Nudt10 (nudix hydrolase 10)
- Synj2 (synaptojanin 2)
- Nudt4 (nudix hydrolase 4)
- Nudt11 (nudix hydrolase 11)

Set: GOBP_INOSITOL_PHOSPHATE_CATABOLIC_PROCESS
inositol phosphate catabolic process
Exact source: GO:0071545
